GO term: steroid Delta-isomerase activity
Species: Gallus gallus
Database: Gene Ontology annotations
Description: Catalysis of the reaction: a 3-oxo-delta(5)-steroid = a 3-oxo-delta(4)-steroid.
Identifier: GO:0004769
Synonyms: steroid D-isomerase activity
Parent terms: is a intramolecular oxidoreductase activity, transposing C=C bonds
Aspect: molecular function
Evidence codes: IEA electronic annotation

Genes annotated directly (1):
- GSTA3 (glutathione S-transferase alpha 3): enables, IEA
